microRNA set: FdUMP[10]
Species: Homo sapiens
Database: miEAA, SM2miR mature

microRNAs (10):
- hsa-miR-1226-5p
- hsa-miR-224-5p
- hsa-miR-23a-5p
- hsa-miR-24-1-5p
- hsa-miR-323a-3p
- hsa-miR-454-3p
- hsa-miR-500a-5p
- hsa-miR-501-5p
- hsa-miR-650
- hsa-miR-874-3p
